Organism: Homo sapiens
Source: ChEA3 tissue library, muscle
Content: genes co-expressed with the factor in samples of this tissue

Co-expressed genes (300):
SSTR2, NOPCHAP1, HELB, C2orf81, ZNF562, CA5A, SLC35E3, IKZF3, SLFN12L, ATXN3, FAM221A, GSTO2, RP11-307A17.2, SLC27A5, KIR3DX1, ZNF493, RPAP2, PDE6A, HLA-DQA1, ZNF506, HINFP, CCDC30, GLB1L3, ZNF793, NPFFR1,
C12orf76, MARVELD3, OR7D2, NIBAN3, RP11-124L9.2, KIF6, CHST12, LRRC57, CLN5, ZBTB8B, SPATA6L, CYP3A5, HYKK, ITK, MTO1, ATP9B, ZNF347, POU5F2, SLC14A2, ERVW-1, REL, RP11-169L17.3, SFXN2, FRK, C4BPB,
PLEKHD1, MTRFR, FAM241A, TPH2, ADAM32, CCDC125, KYNU, CEP43, RASEF, KLRD1, ADGRF1, INTU, RP11-111M22.2, FAM227A, SACK1F, TMEM236, OLA1P3, ZC3H12D, SFT2D2, FAM228B, FSIP2, TCAF2, PLPP2, RILPL2, PPP5D1P,
ZNF891, ZNF101, UNC80, LCLAT1, GALR1, ZNF37A, RP11-10O17.1, PDE12, ANKLE1, TEX9, WDPCP, RP11-455G16.1, INO80C, CFAP69, ZNF519, RPS6KA5, SH2D3A, ZNF445, HSD17B2, SPN, PGBD2, AL023806.1, CYB5R5, CYB5R4, ZNF471,
FOXL2NB, B4GALNT2, KIAA1328, ZNF37BP, PEX26, UGT1A1, ZC3H11D, RP11-44F14.1, RP11-386I23.1, CATSPERG, RAD51D, IYD, CDKL5, ZNF527, AC008072.1, AC073065.3, EFCAB3, TSPAN10, ACSM2A, SZT2, SULT1B1, CTCFL, WHAMMP3, ZDHHC15, CRYBB2P1,
MCF2L2, ZNF670-ZNF695, ADAMTSL3, SLC26A8, DISP2, CCDC122, TMC2, RP11-74M13.4, MYO15A, FBXO15, ARHGAP15, FCRL5, KPNA5, WTIP, TSLIG3C, KIAA2012, PCDHA4, RP11-536C10.3, POU2AF1, ODF2L, CA5B, KLHL6, STK33, NXNL2, ZSCAN30,
ZNF713, C12orf60, RDH16, HCAR1, RP11-646I6.3, PARP15, CTD-2554C21.2, SCIN, ORC4, EFHC1, ACBD7, FRRS1L, RP5-1000K24.2, RBM28, SHC4, LINC02898, ALPK1, MIPOL1, APOL4, ALG11, ZNF200, SRD5A1, TMEM212, TMEM192, KLF8,
TIGD1, XRCC2, ADH4, ASB3, TCF23, NWD1, DELEC1, HLA-L, AKR1B15, ANXA13, GYG2P1, ACSBG1, LRRC74B, CD226, ASTN2, FAM47E, IGFL4, NCMAP, ABHD12B, SCLY, CCDC169, RP11-47I22.4, NPAP1, MAB21L3, WHAMMP2,
OPHN1, IQCF3, ZKSCAN3, CCDC144A, ZNF480, MMS22L, SULT1C5P, GFI1B, EYS, MOBP, EPPIN, SCART1, BLOC1S6, DDHD1, CAPS, RP11-749H20.3, CYP4F8, NANOGP1, SLC22A25, GOLGA2P5, POTEC, POC1B, SPEF2, TRAPPC3L, ZNF788P,
USP8, RP11-226E21.4, HNRNPA1P54, ZNF470, PATE4, HTRA4, FGF13, ZNF780A, METTL8, LRRK1, ZNF382, TBC1D32, ANKRD36BP2, CATSPER2, SIGLEC8, RNFT2, TOGARAM2, RP11-308D16.2, SLC19A4P, SLC37A2, CHP2, C8orf34, C4orf36, DPY19L2P2, BORCS8,
BCAS4, PSD4, PLA2G4D, SAG, TEX35, RP1-76C18.1, TBC1D8B, FTO, NME7, SLC6A20, RP11-484L7.2, TESPA1, HTN1, PRDM7, TMEM45A, METTL21A, REDIC1, IDO2, SPINK9, GOLGA6L22, CFAP54, CLLU1, CCDC148, XKR4, RP11-153M7.3,
NANOG, ZNF429, YWHAQP5, CSPG4P12, TPTE2P2, PCDHB1, ZNF426, SERPINA10, SCG3, FMO5, CTD-2311M21.2, SPIRE2, HERC2P8, C15orf40, KCNV1, NEDD4, GNRHR2, EFCAB6, UTS2B, HERC2P5, CCDC144BP, GFOD2, SPP2, B3GAT1, HTN3

Transcription factor: ZNF26 (zinc finger protein 26)
